Organism: Mus musculus
Source: Mouse Genome Informatics, Mammalian Phenotype annotations of single-gene genotypes

Genes whose perturbation gives this phenotype (2):
- Bbs10 (Bardet-Biedl syndrome 10): Bbs10<tm1.2Vmar>/Bbs10<tm1.2Vmar> PMID:26273430
- Crim1 (cysteine rich transmembrane BMP regulator 1): Crim1<Gt(KST264)Byg>/Crim1<Gt(KST264)Byg> PMID:19776720

Phenotype: decreased renal glomerulus basement membrane thickness
reduced width of the layer of extracellular matrix that lies between the endothelium of the glomerular capillaries and the podocytes of the inner or visceral layer of the Bowman capsule
Identifier: MP:0011859
Synonyms: GBM thinning; reduced GBM width; thin renal glomerulus basement membrane; thinned renal glomerulus basement membrane
Parent terms: is a abnormal renal glomerulus basement membrane thickness
